# knee joint

Organism: Mus musculus
Source: Alliance of Genome Resources curated wild-type expression
Aspect: anatomical structure

Genes expressed here (29):
- Acan (aggrecan): (TS28, immunohistochemistry) PMID:31508417
- Bax (BCL2-associated X protein): (TS26, western) PMID:9299161
- Bcl2 (B cell leukemia/lymphoma 2): (TS26, western) PMID:9299161
- Boc (BOC cell adhesion associated, oncogene regulated): (TS24, RNA in situ) PMID:11891987
- Casp1 (caspase 1): (TS26, RT-PCR) PMID:9299161
- Ccl3 (C-C motif chemokine ligand 3): (TS28, immunohistochemistry) PMID:31508417
- Col2a1 (collagen, type II, alpha 1): (TS28, immunohistochemistry) PMID:31508417
- Comp (cartilage oligomeric matrix protein): (TS26, northern) PMID:21624478; (TS24, northern) PMID:21624478
- Dkk3 (dickkopf WNT signaling pathway inhibitor 3): (TS27, RNA in situ) PMID:28438606
- Dot1l (DOT1 like histone lysine methyltransferase): (TS28, immunohistochemistry) PMID:22566624
- Edil3 (EGF-like repeats and discoidin I-like domains 3): (TS25, knock-in reporter) PMID:27505251
- Hottip (Hoxa distal transcript antisense RNA): (TS28, RNA in situ) PMID:31508417
- Hoxa11 (homeobox A11): (TS27, RNA in situ) PMID:34010606; (TS28, RNA in situ) PMID:34010606; 1 more
- Hoxc11 (homeobox C11): (TS28, RNA in situ) PMID:34010606
- Hoxd11 (homeobox D11): (TS28, RNA in situ) PMID:34010606
- Mir455 (microRNA 455): (TS28, RNA in situ) PMID:31508417
- Mmp13 (matrix metallopeptidase 13): (TS28, immunohistochemistry) PMID:31508417
- Nfatc1 (nuclear factor of activated T cells, cytoplasmic, calcineurin dependent 1): (TS27, immunohistochemistry) PMID:36790146; (TS28, immunohistochemistry) PMID:36790146
- Pcna (proliferating cell nuclear antigen): (TS28, immunohistochemistry) PMID:31231364
- Rbp4 (retinol binding protein 4, plasma): (TS26, RNA in situ) PMID:23224267
- Rspry1 (ring finger and SPRY domain containing 1): (TS26, immunohistochemistry) PMID:26365341
- Scx (scleraxis scleraxis bHLH transcription factor): (TS24, RNA in situ) PMID:12168674; (TS25, RNA in situ) PMID:42248342
- Snorc (secondary ossification center associated regulator of chondrocyte maturation): (TS24, northern) PMID:21624478; (TS26, northern) PMID:21624478
- Sox11 (SRY (sex determining region Y)-box 11): (TS28, immunohistochemistry) PMID:23356643
- Timp1 (tissue inhibitor of metalloproteinase 1): (TS28, northern) PMID:11052264; (TS27, northern) PMID:11052264
- Timp2 (tissue inhibitor of metalloproteinase 2): (TS28, northern) PMID:11052264; (TS27, northern) PMID:11052264
- Timp3 (tissue inhibitor of metalloproteinase 3): (TS28, northern) PMID:11052264; (TS27, northern) PMID:11052264
- Tnmd (tenomodulin): (TS25, RNA in situ) PMID:42248342; (TS25, RNA in situ) PMID:11357195
- Zfp449 (zinc finger protein 449): (TS28, immunohistochemistry) PMID:25546433

Further genes annotated to more specific terms (27):
Adamts15, Cilp, Cilp2, Col1a1, Col22a1, Dpt, Egr1, Hoxc10, Igf1, Igf1r, Igfbp2, Igfbp3, Laptm5, Lox, Mmp14, Nherf1, Ptn, Rgs5, Rspo2, Selenop, Sfrp2, Socs2, Stc1, Tgfbi, Thbs2,
Tnc, Tspan15

Identifier: EMAPA:19137
Parent terms: is a hindlimb joint; part of knee
Child terms with annotated genes: patellar ligament (4); cruciate ligament of knee (13); meniscus of knee (28)
